# Elevated expression in testis (tissue) (part 1 of 3)

Organism: Homo sapiens
Source: Human Protein Atlas

Genes (1993):
- AANAT: (tissue enhanced, 4.5 nTPM)
- AARD: (tissue enhanced, 21.1 nTPM)
- ABCB9: (tissue enhanced, 17.1 nTPM)
- ABCC12: (group enriched, 2.2 nTPM)
- ABHD1: (tissue enriched, 19.9 nTPM)
- ABHD16B: (tissue enriched, 15.3 nTPM)
- AC007325.1: (tissue enriched, 10.0 nTPM)
- AC008162.2: (tissue enriched, 2.3 nTPM)
- AC023491.2: (tissue enriched, 32.9 nTPM)
- AC213203.2: (tissue enhanced, 13.3 nTPM)
- ACE: (tissue enhanced, 96.4 nTPM)
- ACKR5 (atypical chemokine receptor 5): (tissue enhanced, 5.8 nTPM)
- ACP4: (group enriched, 3.5 nTPM)
- ACR: (tissue enriched, 80.9 nTPM)
- ACRBP: (tissue enriched, 271.0 nTPM)
- ACRV1: (tissue enriched, 110.6 nTPM)
- ACSBG2: (tissue enriched, 120.8 nTPM)
- ACSL6: (tissue enhanced, 19.3 nTPM)
- ACTL10: (tissue enriched, 54.9 nTPM)
- ACTL7A: (tissue enriched, 218.7 nTPM)
- ACTL7B (actin like 7B): (tissue enriched, 202.8 nTPM)
- ACTL8: (tissue enriched, 6.8 nTPM)
- ACTL9: (tissue enriched, 108.2 nTPM)
- ACTRT1 (actin related protein T1): (tissue enriched, 3.9 nTPM)
- ACTRT2 (actin related protein T2): (tissue enriched, 146.1 nTPM)
- ACTRT3: (tissue enriched, 54.1 nTPM)
- ADAD1: (tissue enriched, 111.2 nTPM)
- ADAD2: (tissue enriched, 60.5 nTPM)
- ADAM18 (ADAM metallopeptidase domain 18): (tissue enriched, 8.7 nTPM)
- ADAM2 (ADAM metallopeptidase domain 2): (tissue enriched, 35.6 nTPM)
- ADAM20: (tissue enriched, 4.9 nTPM)
- ADAM21: (tissue enriched, 8.1 nTPM)
- ADAM29: (tissue enriched, 38.4 nTPM)
- ADAM30: (tissue enriched, 24.2 nTPM)
- ADAM32: (tissue enriched, 26.5 nTPM)
- ADCY10 (adenylate cyclase 10): (group enriched, 16.4 nTPM)
- ADGB: (tissue enhanced, 24.4 nTPM)
- ADIG: (tissue enriched, 18.7 nTPM)
- ADORA1: (tissue enhanced, 20.2 nTPM)
- AFG1L: (tissue enhanced, 10.3 nTPM)
- AGBL2: (tissue enhanced, 11.4 nTPM)
- AGBL5: (group enriched, 180.4 nTPM)
- AHRR: (tissue enriched, 22.8 nTPM)
- AK8: (tissue enhanced, 17.8 nTPM)
- AKAP14: (group enriched, 81.5 nTPM)
- AKAP19: (tissue enhanced, 68.6 nTPM)
- AKAP3: (tissue enriched, 93.5 nTPM)
- AKAP4: (tissue enriched, 187.4 nTPM)
- AKNAD1: (tissue enriched, 4.6 nTPM)
- AKR1E2 (aldo-keto reductase family 1 member E2): (tissue enriched, 17.2 nTPM)
- ALK: (tissue enhanced, 1.5 nTPM)
- ALKBH7: (tissue enhanced, 518.4 nTPM)
- ALLC: (tissue enriched, 15.6 nTPM)
- ALMS1: (tissue enhanced, 20.7 nTPM)
- AMH (anti-Mullerian hormone): (group enriched, 10.0 nTPM)
- AMN1: (tissue enhanced, 52.9 nTPM)
- ANHX: (tissue enriched, 5.7 nTPM)
- ANKAR: (tissue enriched, 5.4 nTPM)
- ANKMY1: (tissue enhanced, 30.6 nTPM)
- ANKRD18A: (tissue enhanced, 7.2 nTPM)
- ANKRD18B: (tissue enhanced, 4.1 nTPM)
- ANKRD20A1: (tissue enhanced, 3.9 nTPM)
- ANKRD24: (tissue enhanced, 13.7 nTPM)
- ANKRD30B: (tissue enriched, 8.3 nTPM)
- ANKRD30BL: (tissue enriched, 7.4 nTPM)
- ANKRD31: (tissue enriched, 4.6 nTPM)
- ANKRD42: (tissue enhanced, 34.8 nTPM)
- ANKRD53: (tissue enhanced, 25.3 nTPM)
- ANKRD55: (tissue enhanced, 9.2 nTPM)
- ANKRD60: (tissue enriched, 3.5 nTPM)
- ANKRD61: (group enriched, 5.6 nTPM)
- ANKRD62: (tissue enhanced, 1.3 nTPM)
- ANKRD7: (tissue enriched, 803.6 nTPM)
- ANTXRL: (tissue enriched, 12.0 nTPM)
- APH1B: (tissue enriched, 111.2 nTPM)
- APOBEC4: (group enriched, 9.3 nTPM)
- AQP5: (tissue enhanced, 211.1 nTPM)
- ARHGAP28: (group enriched, 72.3 nTPM)
- ARHGAP39: (tissue enhanced, 20.3 nTPM)
- ARHGEF33: (tissue enhanced, 10.4 nTPM)
- ARID3A (AT-rich interaction domain 3A): (tissue enhanced, 16.1 nTPM)
- ARIH1 (ariadne RBR E3 ubiquitin protein ligase 1): (tissue enhanced, 39.7 nTPM)
- ARL13A: (tissue enriched, 4.8 nTPM)
- ARL4A: (tissue enhanced, 181.2 nTPM)
- ARL9: (group enriched, 8.3 nTPM)
- ARMC12: (tissue enriched, 58.4 nTPM)
- ARMC2: (tissue enhanced, 31.2 nTPM)
- ARMC3: (group enriched, 31.4 nTPM)
- ARMH1: (tissue enhanced, 10.9 nTPM)
- ARMH2: (tissue enriched, 12.5 nTPM)
- ARMS2: (tissue enhanced, 2.7 nTPM)
- ARRDC5: (tissue enriched, 16.1 nTPM)
- ART3: (group enriched, 86.3 nTPM)
- ART5: (tissue enhanced, 28.7 nTPM)
- ASAP2: (tissue enhanced, 43.7 nTPM)
- ASB17: (tissue enriched, 46.6 nTPM)
- ASB9: (tissue enhanced, 24.2 nTPM)
- ASF1B: (tissue enhanced, 36.2 nTPM)
- ASRGL1: (tissue enhanced, 93.5 nTPM)
- ASZ1: (tissue enriched, 10.0 nTPM)
- ATF7IP2: (tissue enhanced, 16.7 nTPM)
- ATG9B: (tissue enhanced, 6.9 nTPM)
- ATP1A4: (tissue enhanced, 15.4 nTPM)
- ATP23: (tissue enhanced, 6.0 nTPM)
- ATP6V1E2 (ATPase H+ transporting V1 subunit E2): (tissue enriched, 27.0 nTPM)
- ATP8B3: (group enriched, 20.6 nTPM)
- ATXN3L: (tissue enriched, 4.4 nTPM)
- AUNIP (aurora kinase A and ninein interacting protein): (group enriched, 14.9 nTPM)
- AURKA: (tissue enhanced, 28.8 nTPM)
- AURKC: (tissue enriched, 44.6 nTPM)
- AXDND1: (tissue enriched, 14.7 nTPM)
- AZIN2: (group enriched, 29.6 nTPM)
- B3GALT4: (tissue enhanced, 26.4 nTPM)
- BAG5: (tissue enriched, 119.4 nTPM)
- BANF2 (BANF family member 2): (tissue enriched, 106.6 nTPM)
- BBIP1: (tissue enhanced, 95.9 nTPM)
- BBOF1: (tissue enhanced, 36.1 nTPM)
- BCL2L14: (tissue enhanced, 29.6 nTPM)
- BEND2: (tissue enriched, 5.0 nTPM)
- BEND4: (tissue enhanced, 8.8 nTPM)
- BIRC5: (tissue enhanced, 18.8 nTPM)
- BNC1: (tissue enhanced, 23.6 nTPM)
- BOD1L2 (biorientation of chromosomes in cell division 1 like 2): (tissue enriched, 253.7 nTPM)
- BOLL: (tissue enriched, 45.7 nTPM)
- BPIFA3: (tissue enriched, 52.4 nTPM)
- BPY2: (tissue enriched, 1.1 nTPM)
- BPY2B: (tissue enriched, 1.1 nTPM)
- BPY2C: (tissue enriched, 1.1 nTPM)
- BRAP: (tissue enhanced, 63.5 nTPM)
- BRCA2 (BRCA2 DNA repair associated): (tissue enhanced, 2.9 nTPM)
- BRDT: (tissue enriched, 122.8 nTPM)
- BRME1: (tissue enhanced, 13.5 nTPM)
- BTBD16 (BTB domain containing 16): (tissue enhanced, 7.3 nTPM)
- BTBD18: (tissue enriched, 2.1 nTPM)
- BTBD8: (group enriched, 4.8 nTPM)
- BTG4: (tissue enriched, 21.2 nTPM)
- BUB1: (group enriched, 28.3 nTPM)
- BUB1B: (tissue enhanced, 20.8 nTPM)
- C10orf120: (tissue enriched, 29.0 nTPM)
- C10orf53: (tissue enriched, 10.9 nTPM)
- C10orf62: (tissue enriched, 263.0 nTPM)
- C10orf67: (tissue enhanced, 11.6 nTPM)
- C10orf90: (group enriched, 5.8 nTPM)
- C11orf42: (tissue enriched, 24.3 nTPM)
- C11orf65: (tissue enriched, 47.4 nTPM)
- C11orf71: (tissue enriched, 130.9 nTPM)
- C11orf91: (tissue enhanced, 9.0 nTPM)
- C11orf97: (group enriched, 18.2 nTPM)
- C12orf42 (chromosome 12 open reading frame 42): (tissue enriched, 16.2 nTPM)
- C12orf56: (tissue enhanced, 7.0 nTPM)
- C12orf60: (tissue enhanced, 14.5 nTPM)
- C12orf71: (tissue enhanced, 2.9 nTPM)
- C13orf46: (tissue enhanced, 11.8 nTPM)
- C14orf39: (tissue enhanced, 10.1 nTPM)
- C16orf46: (tissue enhanced, 5.5 nTPM)
- C16orf78: (tissue enriched, 45.8 nTPM)
- C16orf82 (chromosome 16 open reading frame 82): (tissue enriched, 265.4 nTPM)
- C16orf86: (group enriched, 37.9 nTPM)
- C16orf90: (tissue enriched, 46.7 nTPM)
- C16orf95: (tissue enriched, 98.4 nTPM)
- C16orf96: (tissue enriched, 9.7 nTPM)
- C18orf54: (tissue enriched, 16.2 nTPM)
- C18orf63: (tissue enriched, 9.2 nTPM)
- C19orf18: (tissue enhanced, 11.9 nTPM)
- C19orf67: (tissue enriched, 6.4 nTPM)
- C19orf81: (tissue enriched, 6.7 nTPM)
- C19orf84: (tissue enriched, 20.6 nTPM)
- C1orf105: (group enriched, 24.6 nTPM)
- C1orf141: (tissue enhanced, 14.3 nTPM)
- C1orf146: (group enriched, 7.0 nTPM)
- C1orf159: (tissue enhanced, 22.4 nTPM)
- C1orf167: (tissue enriched, 13.6 nTPM)
- C1orf185: (tissue enriched, 23.7 nTPM)
- C1orf202: (tissue enriched, 4.7 nTPM)
- C1orf56: (tissue enriched, 71.9 nTPM)
- C1orf94: (tissue enriched, 18.3 nTPM)
- C1QL4: (tissue enhanced, 3.9 nTPM)
- C1QTNF9B: (tissue enhanced, 8.3 nTPM)
- C20orf141: (tissue enriched, 124.1 nTPM)
- C20orf144: (tissue enriched, 175.0 nTPM)
- C20orf173: (tissue enriched, 33.6 nTPM)
- C22orf23: (group enriched, 87.9 nTPM)
- C22orf31: (group enriched, 8.4 nTPM)
- C22orf42: (group enriched, 10.0 nTPM)
- C2orf42: (tissue enhanced, 55.2 nTPM)
- C2orf78: (tissue enriched, 11.9 nTPM)
- C2orf81: (tissue enhanced, 17.6 nTPM)
- C2orf92: (tissue enhanced, 11.2 nTPM)
- C3orf22 (chromosome 3 open reading frame 22): (tissue enriched, 48.1 nTPM)
- C4orf17: (tissue enriched, 18.7 nTPM)
- C4orf36: (tissue enriched, 9.8 nTPM)
- C4orf51: (tissue enriched, 5.5 nTPM)
- C5orf47: (tissue enriched, 20.2 nTPM)
- C5orf52: (tissue enriched, 35.6 nTPM)
- C5orf58: (tissue enriched, 201.0 nTPM)
- C6orf118: (group enriched, 6.6 nTPM)
- C6orf163 (chromosome 6 open reading frame 163): (tissue enhanced, 7.2 nTPM)
- C6orf52: (tissue enhanced, 13.1 nTPM)
- C8orf48: (tissue enhanced, 6.5 nTPM)
- C8orf74: (tissue enriched, 16.1 nTPM)
- C8orf88: (tissue enhanced, 85.6 nTPM)
- C8orf89: (tissue enriched, 7.1 nTPM)
- C8orf90: (tissue enriched, 12.9 nTPM)
- C9orf153: (tissue enriched, 19.2 nTPM)
- C9orf43: (tissue enriched, 44.0 nTPM)
- C9orf50: (tissue enriched, 7.5 nTPM)
- C9orf57: (tissue enriched, 11.3 nTPM)
- CABCOCO1 (ciliary associated calcium binding coiled-coil 1): (tissue enhanced, 14.4 nTPM)
- CABLES2: (tissue enhanced, 29.4 nTPM)
- CABS1: (tissue enriched, 101.9 nTPM)
- CABYR (calcium binding tyrosine phosphorylation regulated): (tissue enriched, 287.9 nTPM)
- CAGE1: (tissue enriched, 4.7 nTPM)
- CALR3: (tissue enriched, 61.9 nTPM)
- CAPN11: (tissue enriched, 28.4 nTPM)
- CAPZA3: (tissue enriched, 175.7 nTPM)
- CARHSP1: (tissue enhanced, 403.7 nTPM)
- CATSPER1: (tissue enriched, 16.5 nTPM)
- CATSPER2: (tissue enhanced, 14.9 nTPM)
- CATSPER3: (tissue enriched, 28.0 nTPM)
- CATSPER4: (tissue enriched, 11.0 nTPM)
- CATSPERD: (tissue enriched, 8.1 nTPM)
- CATSPERE: (tissue enriched, 20.1 nTPM)
- CATSPERG: (tissue enriched, 30.6 nTPM)
- CATSPERH: (tissue enriched, 20.5 nTPM)
- CATSPERQ: (tissue enriched, 26.3 nTPM)
- CATSPERT: (tissue enriched, 37.3 nTPM)
- CATSPERZ: (tissue enriched, 544.5 nTPM)
- CBLL2: (tissue enriched, 7.8 nTPM)
- CBX2: (tissue enhanced, 12.3 nTPM)
- CBY2 (chibby family member 2): (tissue enriched, 93.0 nTPM)
- CBY3: (tissue enriched, 12.3 nTPM)
- CC2D2B: (tissue enhanced, 8.1 nTPM)
- CCDC110: (group enriched, 93.5 nTPM)
- CCDC112: (tissue enhanced, 38.0 nTPM)
- CCDC116 (coiled-coil domain containing 116): (tissue enriched, 28.5 nTPM)
- CCDC121: (tissue enhanced, 23.7 nTPM)
- CCDC126: (tissue enhanced, 32.5 nTPM)
- CCDC13: (tissue enhanced, 2.9 nTPM)
- CCDC136: (group enriched, 175.1 nTPM)
- CCDC138: (tissue enhanced, 10.2 nTPM)
- CCDC146: (tissue enhanced, 20.1 nTPM)
- CCDC148: (tissue enhanced, 4.6 nTPM)
- CCDC15: (tissue enhanced, 9.8 nTPM)
- CCDC150 (coiled-coil domain containing 150): (tissue enhanced, 4.6 nTPM)
- CCDC154: (tissue enhanced, 11.9 nTPM)
- CCDC157: (tissue enriched, 30.0 nTPM)
- CCDC158: (tissue enriched, 32.0 nTPM)
- CCDC166: (tissue enriched, 3.9 nTPM)
- CCDC169: (tissue enriched, 55.6 nTPM)
- CCDC169-SOHLH2 (CCDC169-SOHLH2 readthrough): (tissue enriched, 9.6 nTPM)
- CCDC171: (tissue enhanced, 10.5 nTPM)
- CCDC172 (coiled-coil domain containing 172): (group enriched, 11.4 nTPM)
- CCDC175: (tissue enhanced, 2.0 nTPM)
- CCDC178: (tissue enhanced, 14.5 nTPM)
- CCDC179 (coiled-coil domain containing 179): (tissue enriched, 26.1 nTPM)
- CCDC18 (coiled-coil domain containing 18): (tissue enhanced, 7.6 nTPM)
- CCDC180: (group enriched, 12.3 nTPM)
- CCDC181: (tissue enhanced, 24.6 nTPM)
- CCDC182: (tissue enriched, 26.7 nTPM)
- CCDC183: (tissue enriched, 23.3 nTPM)
- CCDC185: (tissue enriched, 33.7 nTPM)
- CCDC187: (tissue enhanced, 28.3 nTPM)
- CCDC188: (tissue enriched, 39.4 nTPM)
- CCDC192: (tissue enriched, 14.4 nTPM)
- CCDC196: (tissue enriched, 3.7 nTPM)
- CCDC197: (tissue enriched, 7.8 nTPM)
- CCDC200: (tissue enriched, 42.1 nTPM)
- CCDC27: (tissue enriched, 16.2 nTPM)
- CCDC33: (group enriched, 19.3 nTPM)
- CCDC34: (tissue enhanced, 48.3 nTPM)
- CCDC38 (coiled-coil domain containing 38): (tissue enriched, 15.7 nTPM)
- CCDC42: (tissue enriched, 90.2 nTPM)
- CCDC54: (tissue enriched, 116.0 nTPM)
- CCDC60: (tissue enhanced, 11.0 nTPM)
- CCDC62: (tissue enriched, 65.5 nTPM)
- CCDC63: (tissue enriched, 16.6 nTPM)
- CCDC7: (tissue enriched, 74.0 nTPM)
- CCDC70: (tissue enriched, 126.8 nTPM)
- CCDC73: (tissue enriched, 3.5 nTPM)
- CCDC74A: (tissue enhanced, 70.6 nTPM)
- CCDC74B: (tissue enhanced, 51.4 nTPM)
- CCDC83 (coiled-coil domain containing 83): (tissue enriched, 33.2 nTPM)
- CCDC87: (tissue enriched, 13.3 nTPM)
- CCDC89: (tissue enhanced, 24.3 nTPM)
- CCER1: (tissue enriched, 36.2 nTPM)
- CCER2: (tissue enhanced, 4.7 nTPM)
- CCHCR1: (tissue enriched, 129.4 nTPM)
- CCIN (calicin): (tissue enriched, 70.2 nTPM)
- CCNA1: (tissue enhanced, 76.0 nTPM)
- CCNB2 (cyclin B2): (group enriched, 64.9 nTPM)
- CCNB3: (group enriched, 5.8 nTPM)
- CCNO: (tissue enhanced, 12.5 nTPM)
- CCNYL1B: (group enriched, 3.3 nTPM)
- CCP110: (tissue enhanced, 33.2 nTPM)
- CCSER1: (tissue enhanced, 2.4 nTPM)
- CCT6B: (tissue enriched, 117.9 nTPM)
- CCT8L2: (tissue enriched, 20.2 nTPM)
- CD200R1L (CD200 receptor 1 like): (tissue enriched, 2.6 nTPM)
- CDC14A: (tissue enhanced, 24.8 nTPM)
- CDC14C (cell division cycle 14C): (group enriched, 7.0 nTPM)
- CDC20: (tissue enhanced, 46.8 nTPM)
- CDC20B: (tissue enhanced, 2.4 nTPM)
- CDC25A: (tissue enhanced, 12.4 nTPM)
- CDC25C: (tissue enhanced, 16.9 nTPM)
- CDC45: (group enriched, 26.6 nTPM)
- CDC7: (tissue enhanced, 15.8 nTPM)
- CDCA2 (cell division cycle associated 2): (group enriched, 18.2 nTPM)
- CDCA5: (group enriched, 37.1 nTPM)
- CDCA8: (tissue enhanced, 21.6 nTPM)
- CDKL2: (tissue enhanced, 10.8 nTPM)
- CDKL3: (tissue enhanced, 13.7 nTPM)
- CDKL4: (tissue enhanced, 1.8 nTPM)
- CDKN3: (tissue enriched, 192.4 nTPM)
- CDRT15: (tissue enriched, 20.0 nTPM)
- CDRT15L2 (CMT1A duplicated region transcript 15 like 2): (tissue enriched, 14.9 nTPM)
- CDY1: (tissue enriched, 1.2 nTPM)
- CDY1B: (tissue enriched, 1.7 nTPM)
- CDY2A (chromodomain Y-linked 2A): (group enriched, 1.8 nTPM)
- CENPF: (group enriched, 7.3 nTPM)
- CENPH: (tissue enhanced, 27.8 nTPM)
- CENPL: (tissue enhanced, 9.1 nTPM)
- CENPS (centromere protein S): (tissue enhanced, 46.4 nTPM)
- CENPS-CORT: (tissue enriched, 33.3 nTPM)
- CENPU: (tissue enhanced, 27.6 nTPM)
- CENPVL3: (group enriched, 3.5 nTPM)
- CEP112: (tissue enhanced, 43.8 nTPM)
- CEP170: (group enriched, 85.1 nTPM)
- CEP295NL: (tissue enriched, 26.1 nTPM)
- CEP41 (centrosomal protein 41): (tissue enhanced, 47.3 nTPM)
- CEP43: (tissue enhanced, 43.6 nTPM)
- CEP55: (tissue enhanced, 20.3 nTPM)
- CEP72: (tissue enhanced, 7.1 nTPM)
- CEP85L: (tissue enhanced, 28.0 nTPM)
- CETN1: (tissue enriched, 128.4 nTPM)
- CETN3: (tissue enhanced, 121.8 nTPM)
- CFAP100: (tissue enhanced, 30.5 nTPM)
- CFAP107: (group enriched, 46.3 nTPM)
- CFAP119: (tissue enhanced, 22.1 nTPM)
- CFAP141: (group enriched, 24.4 nTPM)
- CFAP161: (group enriched, 6.0 nTPM)
- CFAP184: (tissue enriched, 61.6 nTPM)
- CFAP206: (group enriched, 55.2 nTPM)
- CFAP20DC: (group enriched, 20.9 nTPM)
- CFAP210: (group enriched, 74.9 nTPM)
- CFAP221: (tissue enhanced, 23.7 nTPM)
- CFAP251: (tissue enhanced, 18.6 nTPM)
- CFAP276: (group enriched, 139.6 nTPM)
- CFAP299 (cilia and flagella associated protein 299): (group enriched, 25.6 nTPM)
- CFAP300: (tissue enhanced, 28.2 nTPM)
- CFAP43: (group enriched, 53.6 nTPM)
- CFAP45: (group enriched, 26.7 nTPM)
- CFAP46: (tissue enhanced, 39.9 nTPM)
- CFAP53: (group enriched, 76.5 nTPM)
- CFAP57: (group enriched, 14.8 nTPM)
- CFAP58: (tissue enhanced, 12.8 nTPM)
- CFAP61 (cilia and flagella associated protein 61): (tissue enhanced, 14.5 nTPM)
- CFAP65: (tissue enhanced, 8.8 nTPM)
- CFAP74: (tissue enhanced, 4.8 nTPM)
- CFAP77: (group enriched, 17.7 nTPM)
- CFAP90: (group enriched, 36.6 nTPM)
- CFAP92: (tissue enriched, 23.9 nTPM)
- CFAP95: (tissue enhanced, 15.3 nTPM)
- CFAP96: (group enriched, 10.9 nTPM)
- CFAP97D1: (tissue enriched, 12.4 nTPM)
- CFAP99: (tissue enriched, 15.0 nTPM)
- CGB2: (tissue enhanced, 1.4 nTPM)
- CHCT1: (tissue enriched, 125.7 nTPM)
- CHD5: (group enriched, 30.9 nTPM)
- CHODL (chondrolectin): (tissue enhanced, 29.0 nTPM)
- CHRNB3: (group enriched, 1.2 nTPM)
- CHRNB4: (tissue enhanced, 5.6 nTPM)
- CHST13: (group enriched, 16.1 nTPM)
- CIB4 (calcium and integrin binding family member 4): (tissue enriched, 16.6 nTPM)
- CIBAR1: (tissue enhanced, 102.1 nTPM)
- CILP2: (tissue enhanced, 5.2 nTPM)
- CIMAP1A: (tissue enriched, 9.0 nTPM)
- CIMAP1C: (tissue enriched, 21.7 nTPM)
- CIMAP1D (CIMAP1 family member D): (group enriched, 22.3 nTPM)
- CIMAP2: (tissue enhanced, 4.5 nTPM)
- CIMIP2A: (tissue enriched, 56.7 nTPM)
- CIMIP2C: (tissue enhanced, 25.3 nTPM)
- CIMIP3: (tissue enriched, 113.7 nTPM)
- CIMIP4: (tissue enriched, 79.6 nTPM)
- CIMIP6: (tissue enriched, 46.3 nTPM)
- CIMIP7: (tissue enriched, 6.9 nTPM)
- CIST1 (colon, intestine and stomach enriched 1): (tissue enhanced, 1.3 nTPM)
- CKLF-CMTM1: (tissue enhanced, 5.8 nTPM)
- CKS2: (tissue enhanced, 175.8 nTPM)
- CLDN11: (group enriched, 50.6 nTPM)
- CLDN34: (tissue enhanced, 1.6 nTPM)
- CLDND2: (tissue enriched, 43.1 nTPM)
- CLEC12B: (tissue enhanced, 12.5 nTPM)
- CLEC20A: (tissue enhanced, 2.9 nTPM)
- CLGN: (tissue enhanced, 106.2 nTPM)
- CLMN: (tissue enhanced, 30.5 nTPM)
- CLPB: (tissue enriched, 120.0 nTPM)
- CLSPN: (tissue enhanced, 5.4 nTPM)
- CLTCL1: (group enriched, 45.3 nTPM)
- CLXN: (group enriched, 35.9 nTPM)
- CMTM1: (tissue enriched, 29.2 nTPM)
- CMTM2: (tissue enriched, 616.8 nTPM)
- CNBD1: (tissue enriched, 4.7 nTPM)
- CNBD2: (tissue enhanced, 24.1 nTPM)
- CNGA4: (group enriched, 5.9 nTPM)
- CNNM1 (cyclin and CBS domain divalent metal cation transport mediator 1): (tissue enhanced, 9.8 nTPM)
- CNTD1: (tissue enriched, 39.5 nTPM)
- CNTRL: (tissue enhanced, 28.4 nTPM)
- COIL: (tissue enriched, 92.1 nTPM)
- COL11A2: (group enriched, 7.6 nTPM)
- COL20A1 (collagen type XX alpha 1 chain): (group enriched, 2.3 nTPM)
- COL25A1 (collagen type XXV alpha 1 chain): (tissue enhanced, 16.7 nTPM)
- COMMD3-BMI1: (tissue enhanced, 5.5 nTPM)
- COX6B2 (cytochrome c oxidase subunit 6B2): (tissue enriched, 87.4 nTPM)
- COX7B2: (tissue enriched, 79.9 nTPM)
- COX8C: (tissue enriched, 71.9 nTPM)
- CPA5: (tissue enriched, 30.4 nTPM)
- CPAP: (tissue enhanced, 15.7 nTPM)
- CPEB1: (tissue enhanced, 30.4 nTPM)
- CPT1B: (group enriched, 75.9 nTPM)
- CPXCR1: (tissue enriched, 6.0 nTPM)
- CRACD: (tissue enhanced, 27.4 nTPM)
- CREM: (tissue enhanced, 194.3 nTPM)
- CRIP3: (tissue enhanced, 24.6 nTPM)
- CRISP2: (tissue enriched, 482.3 nTPM)
- CRYBA4 (crystallin beta A4): (group enriched, 1.1 nTPM)
- CRYGC: (tissue enriched, 1.6 nTPM)
- CSAG1: (group enriched, 1.2 nTPM)
- CSAG3: (tissue enhanced, 3.9 nTPM)
- CSMD1: (group enriched, 2.4 nTPM)
- CSNK1A1L: (tissue enriched, 3.3 nTPM)
- CSNK1G1 (casein kinase 1 gamma 1): (tissue enhanced, 33.3 nTPM)
- CSNK2A2 (casein kinase 2 alpha 2): (tissue enhanced, 113.9 nTPM)
- CSNK2A2IP: (tissue enriched, 21.9 nTPM)
- CST8: (tissue enriched, 21.5 nTPM)
- CST9L: (group enriched, 85.6 nTPM)
- CSTL1: (tissue enriched, 1.7 nTPM)
- CT45A1: (tissue enriched, 12.9 nTPM)
- CT45A10: (tissue enriched, 8.7 nTPM)
- CT45A3: (tissue enriched, 6.1 nTPM)
- CT45A5: (tissue enhanced, 4.8 nTPM)
- CT47A12: (tissue enriched, 1.1 nTPM)
- CT47B1: (tissue enriched, 7.0 nTPM)
- CT47C1: (tissue enriched, 4.2 nTPM)
- CT55: (tissue enriched, 3.6 nTPM)
- CT83: (tissue enriched, 66.2 nTPM)
- CTAG1A: (tissue enriched, 7.8 nTPM)
- CTAG1B: (tissue enriched, 7.6 nTPM)
- CTAG2: (tissue enhanced, 10.2 nTPM)
- CTAGE1: (tissue enriched, 9.8 nTPM)
- CTAGE15: (tissue enriched, 7.9 nTPM)
- CTAGE6: (tissue enriched, 13.8 nTPM)
- CTAGE9: (tissue enriched, 9.0 nTPM)
- CTCFL: (tissue enriched, 10.4 nTPM)
- CUL3: (tissue enhanced, 193.0 nTPM)
- CXorf49: (tissue enriched, 5.9 nTPM)
- CXorf49B: (tissue enriched, 2.0 nTPM)
- CXorf49C: (tissue enriched, 8.1 nTPM)
- CXorf51A: (tissue enriched, 67.3 nTPM)
- CXorf51B: (tissue enriched, 78.7 nTPM)
- CXorf58: (tissue enriched, 3.7 nTPM)
- CXorf65: (tissue enriched, 25.4 nTPM)
- CXorf66 (chromosome X open reading frame 66): (tissue enriched, 12.7 nTPM)
- CYB5R2: (tissue enhanced, 127.0 nTPM)
- CYLC1: (tissue enriched, 29.7 nTPM)
- CYLC2: (tissue enriched, 43.6 nTPM)
- CYP2F1: (tissue enhanced, 1.8 nTPM)
- DAW1 (dynein assembly factor with WD repeats 1): (group enriched, 48.2 nTPM)
- DAZ1 (deleted in azoospermia 1): (tissue enriched, 1.9 nTPM)
- DAZ2 (deleted in azoospermia 2): (group enriched, 2.8 nTPM)
- DAZ3: (tissue enhanced, 2.3 nTPM)
- DAZ4: (group enriched, 10.8 nTPM)
- DAZL: (tissue enriched, 74.5 nTPM)
- DBF4: (tissue enriched, 14.2 nTPM)
- DCAF1: (tissue enhanced, 47.6 nTPM)
- DCAF12L1: (tissue enhanced, 5.8 nTPM)
- DCAF4L1: (tissue enriched, 23.1 nTPM)
- DCAF4L2: (tissue enriched, 19.9 nTPM)
- DCAF8L2: (tissue enriched, 18.6 nTPM)
- DCC: (tissue enhanced, 7.2 nTPM)
- DCDC2C: (tissue enhanced, 3.0 nTPM)
- DCLK3: (tissue enhanced, 2.6 nTPM)
- DCST1: (group enriched, 6.3 nTPM)
- DCUN1D1: (tissue enriched, 231.3 nTPM)
- DDHD1: (tissue enhanced, 28.8 nTPM)
- DDI1 (DDI proteasomal shuttling factor 1): (tissue enriched, 24.1 nTPM)
- DDIAS: (tissue enhanced, 10.2 nTPM)
- DDX20: (tissue enriched, 38.3 nTPM)
- DDX25: (tissue enhanced, 85.4 nTPM)
- DDX39A: (tissue enhanced, 155.6 nTPM)
- DDX4: (tissue enriched, 139.8 nTPM)
- DDX43: (group enriched, 18.3 nTPM)
- DDX53: (tissue enriched, 5.0 nTPM)
- DEFB123: (group enriched, 206.5 nTPM)
- DEFB124: (tissue enhanced, 1.0 nTPM)
- DEPDC1: (tissue enhanced, 7.5 nTPM)
- DEPDC1B: (tissue enhanced, 11.8 nTPM)
- DEPDC4: (tissue enhanced, 2.9 nTPM)
- DEPDC7: (group enriched, 26.4 nTPM)
- DEUP1: (group enriched, 15.3 nTPM)
- DHH (desert hedgehog signaling molecule): (tissue enriched, 9.8 nTPM)
- DIAPH3 (diaphanous related formin 3): (tissue enhanced, 17.7 nTPM)
- DISP3: (group enriched, 6.2 nTPM)
- DKKL1: (tissue enriched, 352.3 nTPM)
- DLEC1: (tissue enhanced, 12.4 nTPM)
- DLGAP2: (tissue enhanced, 11.5 nTPM)
- DLGAP5: (group enriched, 16.3 nTPM)
- DLX6: (tissue enhanced, 5.2 nTPM)
- DMC1: (tissue enhanced, 11.0 nTPM)
- DMRT1: (tissue enriched, 25.2 nTPM)
- DMRT3: (tissue enhanced, 9.1 nTPM)
- DMRTA2: (tissue enhanced, 1.7 nTPM)
- DMRTB1: (tissue enriched, 59.1 nTPM)
- DMRTC2: (tissue enriched, 38.5 nTPM)
- DNAAF1: (tissue enhanced, 42.3 nTPM)
- DNAAF11: (tissue enhanced, 24.5 nTPM)
- DNAAF19: (group enriched, 38.9 nTPM)
- DNAAF3: (group enriched, 61.4 nTPM)
- DNAAF6: (group enriched, 11.1 nTPM)
- DNAAF8: (group enriched, 73.8 nTPM)
- DNAH10: (tissue enhanced, 2.8 nTPM)
- DNAH12: (group enriched, 8.4 nTPM)
- DNAH14: (tissue enhanced, 18.5 nTPM)
- DNAH17: (group enriched, 5.2 nTPM)
- DNAH2: (group enriched, 6.2 nTPM)
- DNAH3: (group enriched, 3.2 nTPM)
- DNAH7: (tissue enhanced, 10.3 nTPM)
- DNAH8: (tissue enhanced, 7.3 nTPM)
- DNAI1: (group enriched, 31.3 nTPM)
- DNAI2: (group enriched, 18.2 nTPM)
- DNAI3: (group enriched, 17.6 nTPM)
- DNAI4: (tissue enhanced, 32.9 nTPM)
- DNAI7: (tissue enhanced, 21.4 nTPM)
- DNAJB13: (group enriched, 18.0 nTPM)
- DNAJB7 (DnaJ heat shock protein family (Hsp40) member B7): (tissue enriched, 10.0 nTPM)
- DNAJB8: (tissue enriched, 57.9 nTPM)
- DNAJC18: (tissue enriched, 73.9 nTPM)
- DNAJC27: (tissue enhanced, 20.8 nTPM)
- DNAJC28: (tissue enhanced, 6.3 nTPM)
- DNAJC4: (tissue enhanced, 231.9 nTPM)
- DNAJC5B: (tissue enriched, 57.9 nTPM)
- DNAJC5G: (group enriched, 21.3 nTPM)
- DNAL1: (tissue enhanced, 51.0 nTPM)
- DND1: (group enriched, 11.6 nTPM)
- DNMT3B: (tissue enhanced, 5.7 nTPM)
- DOC2A: (group enriched, 35.5 nTPM)
- DOT1L: (tissue enhanced, 49.2 nTPM)
- DPCD: (tissue enhanced, 135.5 nTPM)
- DPEP2NB: (tissue enriched, 3.9 nTPM)
- DPEP3: (tissue enriched, 54.8 nTPM)
- DPPA2: (tissue enriched, 3.1 nTPM)
- DPPA3: (tissue enhanced, 1.0 nTPM)
- DPPA4 (developmental pluripotency associated 4): (tissue enhanced, 3.9 nTPM)
- DPPA5 (developmental pluripotency associated 5): (tissue enhanced, 2.0 nTPM)
- DPY19L2: (tissue enhanced, 78.0 nTPM)
- DRC1: (group enriched, 19.6 nTPM)
- DRC10: (group enriched, 42.0 nTPM)
- DRC11L: (tissue enriched, 4.1 nTPM)
- DRC2: (tissue enhanced, 34.8 nTPM)
- DRC5 (dynein regulatory complex subunit 5): (group enriched, 28.4 nTPM)
- DRC7: (group enriched, 43.1 nTPM)
- DRC9: (tissue enhanced, 41.0 nTPM)
- DRG1 (developmentally regulated GTP binding protein 1): (tissue enhanced, 149.8 nTPM)
- DRICH1: (tissue enhanced, 44.0 nTPM)
- DTL: (group enriched, 12.8 nTPM)
- DUSP13B: (tissue enhanced, 50.8 nTPM)
- DUSP15: (tissue enriched, 208.8 nTPM)
- DUSP21: (tissue enriched, 10.2 nTPM)
- DYDC1: (tissue enriched, 114.4 nTPM)
- DYNLRB2: (group enriched, 157.8 nTPM)
- DYNLT2: (tissue enriched, 16.7 nTPM)
- DYRK1B: (tissue enhanced, 79.9 nTPM)
- DYRK3: (tissue enhanced, 44.8 nTPM)
- DYRK4: (tissue enhanced, 34.3 nTPM)
- EBLN1 (endogenous Bornavirus like nucleoprotein 1): (tissue enriched, 1.9 nTPM)
- EFCAB10: (group enriched, 22.0 nTPM)
- EFCAB11: (tissue enhanced, 35.2 nTPM)
- EFCAB13: (tissue enhanced, 19.1 nTPM)
- EFCAB3: (tissue enriched, 5.5 nTPM)
- EFCAB5: (tissue enriched, 8.0 nTPM)
- EFCAB6: (group enriched, 22.7 nTPM)
- EFCAB8: (tissue enriched, 3.4 nTPM)
- EFCAB9: (tissue enriched, 9.5 nTPM)
- EFHB: (tissue enhanced, 14.5 nTPM)
- EGLN2 (egl-9 family hypoxia inducible factor 2): (tissue enhanced, 223.9 nTPM)
- EHD1: (tissue enhanced, 148.3 nTPM)
- EID3: (tissue enriched, 57.2 nTPM)
- EIF5A2: (tissue enhanced, 26.8 nTPM)
- EIF5AL1: (tissue enriched, 9.9 nTPM)
- ELAVL2: (group enriched, 40.3 nTPM)
- ELOA2: (tissue enriched, 3.8 nTPM)
- ELP5: (tissue enhanced, 160.8 nTPM)
- EME1: (tissue enhanced, 5.5 nTPM)
- ENSG00000198211: (tissue enriched, 5.2 nTPM)
- ENSG00000239395: (tissue enriched, 1.3 nTPM)
- ENSG00000241690: (tissue enriched, 6.1 nTPM)
- ENSG00000249773: (tissue enhanced, 2.6 nTPM)
- ENSG00000251569: (group enriched, 8.0 nTPM)
- ENSG00000257390: (tissue enriched, 8.2 nTPM)
- ENSG00000258529: (tissue enhanced, 1.0 nTPM)
- ENSG00000260342: (tissue enhanced, 13.4 nTPM)
- ENSG00000260861: (tissue enhanced, 3.1 nTPM)
- ENSG00000261717: (tissue enhanced, 1.7 nTPM)
- ENSG00000267001: (tissue enhanced, 13.0 nTPM)
- ENSG00000267618: (tissue enhanced, 4.1 nTPM)
- ENSG00000268465: (tissue enhanced, 1.5 nTPM)
- ENSG00000271810: (tissue enhanced, 3.6 nTPM)
- ENSG00000272297: (tissue enriched, 28.3 nTPM)
- ENSG00000272980: (tissue enriched, 22.2 nTPM)
- ENSG00000273291: (tissue enriched, 1.0 nTPM)
- ENSG00000273554: (tissue enhanced, 4.3 nTPM)
- ENSG00000274175: (group enriched, 1.4 nTPM)
- ENSG00000274944: (tissue enhanced, 4.7 nTPM)
- ENSG00000275869: (tissue enhanced, 1.5 nTPM)
- ENSG00000281613: (tissue enriched, 4.4 nTPM)
- ENSG00000284512: (tissue enhanced, 6.1 nTPM)
- ENSG00000284956: (tissue enhanced, 1.7 nTPM)
- ENSG00000285749: (tissue enhanced, 2.9 nTPM)
- ENSG00000285772: (tissue enhanced, 7.2 nTPM)
- ENSG00000285953: (tissue enriched, 6.1 nTPM)
- ENSG00000288635: (tissue enriched, 12.6 nTPM)
- ENSG00000289722: (tissue enriched, 9.0 nTPM)
- ENSG00000289809: (tissue enhanced, 9.5 nTPM)
- ENSG00000290217: (tissue enriched, 3.8 nTPM)
- ENTHD1: (tissue enriched, 10.3 nTPM)
- EPHA10: (tissue enhanced, 12.4 nTPM)
- EPHA6: (tissue enhanced, 7.7 nTPM)
- EPOP: (tissue enhanced, 11.1 nTPM)
- EPPIN-WFDC6: (group enriched, 50.1 nTPM)
- EQTN: (tissue enriched, 35.3 nTPM)
- ERFE: (tissue enhanced, 12.4 nTPM)
- ERICH2: (group enriched, 155.9 nTPM)
- ERICH3: (tissue enhanced, 22.6 nTPM)
- ERICH6: (tissue enriched, 27.8 nTPM)
- ERICH6B: (tissue enriched, 1.9 nTPM)
- ERLN: (tissue enhanced, 25.1 nTPM)
- ESCO2: (tissue enhanced, 5.4 nTPM)
- ESPN: (tissue enhanced, 159.4 nTPM)
- ESR2: (tissue enhanced, 5.6 nTPM)
- ESX1: (tissue enriched, 8.4 nTPM)
- ETDA (embryonic testis differentiation homolog A): (tissue enriched, 16.3 nTPM)
- ETDB (embryonic testis differentiation homolog B): (tissue enriched, 11.2 nTPM)
- ETNK2: (tissue enhanced, 118.5 nTPM)
- ETV2: (tissue enriched, 18.2 nTPM)
- EVX2: (tissue enhanced, 2.8 nTPM)
- EXD1: (tissue enriched, 11.7 nTPM)
- EXOSC4: (tissue enhanced, 94.0 nTPM)
- EZH2: (tissue enhanced, 24.5 nTPM)
- EZHIP: (tissue enhanced, 5.8 nTPM)
- FAM133A: (tissue enhanced, 7.3 nTPM)
